microRNA set: limb joint morphogenesis (GO:0036022)
Species: Mus musculus
Database: miEAA, GO Annotations indirect mature

microRNAs (4):
mmu-miR-29b-3p mmu-let-7e-5p mmu-miR-15a-5p mmu-miR-29a-3p
